Organism: Caenorhabditis elegans
Source: Alliance of Genome Resources curated wild-type expression

Genes expressed here (1):
- dbl-1 (Protein dbl-1): (Nematoda Life Stage, in situ reporter) PMID:9847238

Structure: SPso1R
Cell of socket of male copulatory spicule, post-embryonic cell of pedigree B_gamma.pr.
Identifier: WBbt:0004957
Synonyms: B_gamma.pr
Parent terms: is a post-embryonic cell; is a SPsoR
